Organism: Homo sapiens
Source: Harmonizome dataset COSMIC Cell Line Gene CNV Profiles
Set type: cell line
Association: gene-cell line associations by copy number variation of gene across cell lines
Measurement: copy number variation by microarray

Low copy number (1):
MIR650

Gene set: JSC-1
disease: B cell lymphoma (metastatic site: peritoneal cavity) (Cell Line Ontology, CLO_0007039)
